Organism: Homo sapiens
Source: Enrichr library GO Biological Process 2026
Set type: genes annotated to a Gene Ontology biological process
Resource: http://www.geneontology.org/

Genes (16):
PRKCE, OSR1, KCNE5, CAV3, STK39, ATP1A2, COMMD1, NEDD4L, KCNH2, AGT, MMP9, BIN1, CAMK2D, CBARP, HAMP, CAV1

Set: Negative Regulation of Cation Transmembrane Transport (GO:1904063)
